short tibia
Mus musculus (genes given as human orthologs), Harmonizome dataset MPO Gene-Phenotype Associations

Underdevelopment (reduced size) of the tibia. (Human Phenotype Ontology, HP_0005736)

Link: http://www.informatics.jax.org/searches/Phat.cgi?id=MP:0002764
Set type: phenotype
Association: gene-phenotype associations from phenotyping studies of knockout mice
Measurement: association by various assays depending on phenotype

Genes (87):
- ACAP3 (ArfGAP with coiled-coil, ankyrin repeat and PH domains 3)
- ADGRF5 (adhesion G protein-coupled receptor F5)
- ALX4 (ALX homeobox 4)
- ATN1 (atrophin 1)
- BAG3 (BAG cochaperone 3)
- BBS5 (Bardet-Biedl syndrome 5)
- CBFB (core-binding factor subunit beta)
- CD44 (CD44 molecule (IN blood group))
- CHPF (chondroitin polymerizing factor)
- COL2A1 (collagen type II alpha 1 chain)
- COMP (cartilage oligomeric matrix protein)
- CSGALNACT1 (chondroitin sulfate N-acetylgalactosaminyltransferase 1)
- DNASE1L2 (deoxyribonuclease 1 like 2)
- DYM (dymeclin)
- EBF2 (EBF transcription factor 2)
- EGR2 (early growth response 2)
- ELMOD1 (ELMO domain containing 1)
- ESR1 (estrogen receptor 1)
- EVC (EvC ciliary complex subunit 1)
- EVC2 (EvC ciliary complex subunit 2)
- FAM151B (family with sequence similarity 151 member B)
- FBN1 (fibrillin 1)
- FGF18 (fibroblast growth factor 18)
- FGF9 (fibroblast growth factor 9)
- FGFR1 (fibroblast growth factor receptor 1)
- FGFR3 (fibroblast growth factor receptor 3)
- FLNB (filamin B)
- FMN1 (formin 1)
- GDF5 (growth differentiation factor 5)
- GGT1 (gamma-glutamyltransferase 1)
- GHR (growth hormone receptor)
- GLI2 (GLI family zinc finger 2)
- GLI3 (GLI family zinc finger 3)
- GRHL3 (grainyhead like transcription factor 3)
- HELLS (helicase, lymphoid specific)
- IFT172 (intraflagellar transport 172)
- IHH (Indian hedgehog signaling molecule)
- INPP4B (inositol polyphosphate-4-phosphatase type II B)
- IRS1 (insulin receptor substrate 1)
- ITGA10 (integrin subunit alpha 10)
- KCNJ9 (potassium inwardly rectifying channel subfamily J member 9)
- LNPK (lunapark, ER junction formation factor)
- LRRK1 (leucine rich repeat kinase 1)
- MAPKAPK2 (MAPK activated protein kinase 2)
- MATN3 (matrilin 3)
- MEX3C (mex-3 RNA binding family member C)
- MIB2 (MIB E3 ubiquitin protein ligase 2)
- MINDY1 (MINDY lysine 48 deubiquitinase 1)
- MIR140 (microRNA 140)
- MMP9 (matrix metallopeptidase 9)
- MSX2 (msh homeobox 2)
- MXRA7 (matrix remodeling associated 7)
- NABP2 (nucleic acid binding protein 2)
- NFXL1 (nuclear transcription factor, X-box binding like 1)
- NPPC (natriuretic peptide C)
- NPR2 (natriuretic peptide receptor 2)
- PAPPA2 (pappalysin 2)
- PHEX (phosphate regulating endopeptidase X-linked)
- PHOSPHO1 (phosphoethanolamine/phosphocholine phosphatase 1)
- PITX1 (paired like homeodomain 1)
- PKDCC (protein kinase domain containing, cytoplasmic)
- POSTN (periostin)
- PRDM4 (PR/SET domain 4)
- PRKG2 (protein kinase cGMP-dependent 2)
- PRPSAP2 (phosphoribosyl pyrophosphate synthetase associated protein 2)
- PRRX1 (paired related homeobox 1)
- PTHLH (parathyroid hormone like hormone)
- RCAN2 (regulator of calcineurin 2)
- RETREG3 (reticulophagy regulator family member 3)
- ROR2 (ROR family WNT receptor 2)
- RPL38 (ribosomal protein L38)
- RSPO2 (R-spondin 2)
- SH3GL2 (SH3 domain containing GRB2 like 2, endophilin A1)
- SHH (sonic hedgehog signaling molecule)
- SLC39A14 (solute carrier family 39 member 14)
- SLC40A1 (solute carrier family 40 member 1)
- SPRED2 (sprouty related EVH1 domain containing 2)
- TBX4 (T-box transcription factor 4)
- TCF7 (transcription factor 7)
- THRA (thyroid hormone receptor alpha)
- THRB (thyroid hormone receptor beta)
- TNFAIP1 (TNF alpha induced protein 1)
- TNFSF11 (TNF superfamily member 11)
- VDR (vitamin D receptor)
- VKORC1 (vitamin K epoxide reductase complex subunit 1)
- YIPF1 (Yip1 domain family member 1)
- ZBTB16 (zinc finger and BTB domain containing 16)
